cholesterol biosynthetic process
Canis lupus familiaris, Gene Ontology annotations

The chemical reactions and pathways resulting in the formation of cholesterol, cholest-5-en-3 beta-ol, the principal sterol of vertebrates and the precursor of many steroids, including bile acids and steroid hormones.

Identifier: GO:0006695
Synonyms: cholesterol anabolism; cholesterol biosynthesis; cholesterol formation; cholesterol synthesis
Parent terms: is a cholesterol metabolic process; is a sterol biosynthetic process; is a secondary alcohol biosynthetic process
Aspect: biological process
Evidence codes: IBA biological aspect of ancestor; IEA electronic annotation

Genes annotated directly (1):
- PMVK (phosphomevalonate kinase): involved in, IEA; IBA

Genes annotated directly: involved in, IEA (15):
- TM7SF2 (transmembrane 7 superfamily member 2)
- FDPS (farnesyl diphosphate synthase)
- FDFT1 (farnesyl-diphosphate farnesyltransferase 1)
- EBP (EBP cholestenol delta-isomerase)
- INSIG1 (insulin induced gene 1)
- ARV1 (ARV1 homolog, fatty acid homeostasis modulator)
- HMGCS1 (3-hydroxy-3-methylglutaryl-CoA synthase 1)
- MVD (mevalonate diphosphate decarboxylase)
- DHCR24 (24-dehydrocholesterol reductase)
- G6PD (glucose-6-phosphate dehydrogenase)
- NSDHL (NAD(P) dependent 3-beta-hydroxysteroid dehydrogenase NSDHL)
- INSIG2 (insulin induced gene 2)
- IDI1 (isopentenyl-diphosphate delta isomerase 1)
- SC5D (sterol-C5-desaturase)
- SQLE (squalene epoxidase)

Genes annotated directly: involved in, IBA; IEA (5):
- DHCR7 (7-dehydrocholesterol reductase)
- LBR (lamin B receptor)
- HSD17B7 (hydroxysteroid 17-beta dehydrogenase 7)
- LSS (lanosterol synthase)
- MVK (mevalonate kinase)
